Transcription factor: ZNF438 (zinc finger protein 438)
Species: Homo sapiens
Database: ChEA3 tissue library, other lower GI
Content: genes co-expressed with the factor in samples of this tissue

Co-expressed genes (299):
ZNF718, ZFP90, RP11-815J4.6, DET1, RP11-266K4.1, MYLK4, L3HYPDH, ALG10, DUXAP9, RP5-1021I20.4, ZFP92, LINC00680, ALG1L2, HSPA14, TAC4, CC2D2B, CIBAR1, OR2C3, UBXN8, ZNF883, OSGEPL1, SNX18P3, HLA-DPB2, XX-CR54.1, GNRHR,
ZNF267, CTD-2083E4.5, AC009120.3, CASP8AP2, LRRC37A17P, NSUN6, IFT70B, MRPS31P4, RAB40A, IGSF5, PIP4P2, GOLGA2P11, OBI1, RP11-504P24.3, HLA-L, ZNF322, MYO1H, BMS1P22, RP11-15H20.8, SMG1P6, TPTEP1, AC004381.8, SUGT1P3, AC092835.2, C3orf38,
SLCO5A1, RPL23AP17, RASGRF2, ZNF512, TAS2R12P, ZNF23, SUGT1P1, ANKRD18DP, LINC03124, SCAMP1, KLRA1P, CTC-459F4.6, LRRC37A6P, DUSP19, RP11-1023L17.1, ADAM20, AC007875.2, SETMAR, RPL3L, INTS12, ZNF32, DONSON, WDR89, RXYLT1, RP11-496H1.1,
MED6, AC016582.2, TMEM128, ERCC8, ZNF845, CTD-2116N17.1, HAPSTR1, TMC3, HDX, SLC30A5, MRPS31P5, CTB-20D2.1, RRN3P2, FAM90A2P, LHX4, KIZ, RP11-335G20.7, SEPTIN14P19, ADCY10P1, POLR1HASP, PRIM2, RP5-1173I20.1, NOL10, SEC22B, CCDC192,
ZNF518A, RP11-495P10.10, RP11-726G1.1, LRRC37BP1, KRTAP5-11, RP11-119D9.4, RP11-275F13.3, RP11-1305N21.3, PLGLB1, CECR7, AC007326.1, RP11-497H16.7, CEP164P1, RP4-777O23.3, PSPC1, ORC3, ZNF550, TPTE2, IFT70A, BMS1P17, RPL23AP81, C1QTNF9, TTC5, BEND3P1, STAT4,
NARS2, RP11-15B24.5, CCL27, RP11-27I1.4, ANKRD18CP, UHRF2P1, RP11-295P9.13, FAM91A1, ENPP7P8, RPSAP41, PARG, RP11-144C15.1, AC098826.5, RP11-481A20.10, WEE2, NUP37, SMURF2, DUXAP8, RP11-206L10.8, RP11-1277A3.2, ENPP7P10, RP11-43F13.1, PARGP1, ARHGAP11B, RP11-848G14.2,
CTC-527H23.1, TEX12, RP11-701H24.9, GANC, GXYLT1P4, BX004987.1, RP11-553K23.2, YTHDF3, GPR65, LDHAL6B, PLGLB2, RP11-404P21.9, RPL30P2, TMEM132D, DDIT4L, ZNF101P2, RP11-55J15.2, FAM91A3P, RP11-611O2.3, GPN1, MTND1P11, ANKRD6, BLID, RP1-152L7.5, LDHAL6FP,
NT5C1B, FAM184B, INSL6, MIPEP, TCAF2P1, PPP1R2, CARINH, ANKEF1, OIP5, TIRAP, CDH9, NPM1P26, RNY4P13, WRN, DEFB109A, LRRC37A15P, GLUD1P3, NUDT7, ZP3RP, LINC00431, RP1-131F15.2, BMS1P1, RP11-453E17.3, HNRNPA1P68, DCP1A,
RP4-533D7.3, TMED7-TICAM2, AC007283.4, SH3BP5, RPS4XP16, BP-2189O9.2, CTD-2649C14.1, CACNA2D3, PALB2, BMS1P4, SPDYE2, COCH, FAR2P4, CSNK1A1P1, BMS1P2, NR2E3, TSLP, NBPF1, NDUFV2P1, EIF2AK3, MYOT, ZNF337, SMURF2P1, LRRC37B, RP11-50E11.2,
AC002429.5, RP11-23J9.7, OR51K1P, CHRNB2, BDNF, CD99P1, SYT16, CTD-2313N18.7, UCHL3, ANXA8L1, DIP2C-AS1, ZNF761, USP31, EXO5, RP11-128B16.5, KRT17P4, SMIM35, ANKRD62P1, ZNF140, DEFB109D, RP11-643G16.4, HNRNPA1L2, INHCAP, TPTE2P2, GLUD2,
ZC3H12B, RP11-308D16.2, RASGRP1, ROCK1P1, OFCC1, CACNB2, APIP, OR52H2P, SUGT1, CDR1, FBXL13, RP11-204M4.2, ZNF705EP, RP11-702H23.2, GOLGA8M, DCUN1D2, AC068279.3, TTBK2, NUTM2D, PDPK2P, RPS21P4, VDAC1P8, UBE2L4, TPRG1, FAM86FP,
TTN, RP11-98J23.2, RPL23AP30, CLSTN2, RBBP4P2, NPM1P19, CTD-2331H12.8, AC007327.6, KRT18P31, OR2A1, CHSY3, ZNF410, RP11-550I24.3, ITPRIPL2, SCG3, RP11-62H7.3, TMSB4XP6, CREB1, SVIL2P, AC144568.4, HCAR3, AC010547.9, RP11-369J21.13, UPP2
